Organism: Saccharomyces cerevisiae S288C
Source: Gene Ontology annotations
Aspect: molecular function
Evidence codes: IMP mutant phenotype; IPI physical interaction

Genes annotated directly (1):
- SCM3 (Scm3p): enables, IMP PMID:21412236; IPI with CSE4 (has input CSE4) PMID:21412236

GO term: CENP-A containing nucleosome binding
Binding to a centromere-specific nucleosome, a form of nucleosome located only at the centromere, in which the histone H3 is replaced by the variant form CENP-A (sometimes known as CenH3).
Identifier: GO:0097030
Parent terms: is a nucleosome binding
